Organism: Homo sapiens
Source: Harmonizome dataset PFOCR Pathway Figure Associations 2023
Set type: pathway

Genes (9):
CD86, CD40, CD80, APC, AR, BCL2, CD4, CD28, FAS

Set: PMC3151543__F2
Schematic depiction of how complement modulates T-cell immunity (Pathway Figure Optical Character Recognition, )
Study: PMC3151543
Link: https://pfocr.wikipathways.org/figures/PMC3151543__F2.html
